galactosyltransferase activity (GO:0008378)
Drosophila melanogaster, FlyEnrichr library GO Molecular Function 2018

Set type: genes annotated to a Gene Ontology molecular function

Genes (14):
beta3GalTII, CG34452, CG34451, C1GalTA, GalT1, CG2975, CG8708, CG12715, CG34056, beta4GalT7, alpha4GT2, CG9395, CG3655, CG12910
